microRNA set: GO0031466 cul5 ring ubiquitin ligase complex
Species: Homo sapiens
Database: miEAA, miRWalk GO mature

microRNAs (12):
hsa-miR-19b-3p, hsa-miR-192-5p, hsa-miR-222-3p, hsa-miR-125a-5p, hsa-miR-335-5p, hsa-miR-484, hsa-miR-148b-3p, hsa-miR-375-3p, hsa-miR-215-5p, hsa-miR-92a-3p, hsa-miR-19a-3p, hsa-miR-100-5p
